GO term: extracellular matrix structural constituent
Species: Macaca mulatta
Database: Gene Ontology annotations
Description: The action of a molecule that contributes to the structural integrity of the extracellular matrix.
Identifier: GO:0005201
Parent terms: is a structural molecule activity
Child terms with annotated genes: extracellular matrix structural constituent conferring tensile strength (32); extracellular matrix structural constituent conferring compression resistance (4); extracellular matrix constituent conferring elasticity (4); structural constituent of egg coat (4); structural constituent of synapse-associated extracellular matrix (2)
Aspect: molecular function
Evidence codes: IBA biological aspect of ancestor; IEA electronic annotation

Genes annotated directly (1):
- TECTB (tectorin beta): enables, IEA; IBA

Genes annotated directly: enables, IEA (23):
COL4A3 COL24A1 COL3A1 COL27A1 COL1A2 COL5A2 COL4A1 COL4A2 COL4A6 FBLN1 COL2A1 COL5A3 COL1A1 LAMB1 LAMC1 COL4A4 COL11A1 COL5A1 COL4A5 COL11A2 PXDN NTN4 ELN

Genes annotated directly: enables, IBA (20):
- A0A1D5QE93
- A0A1D5QH92
- BMPER (BMP binding endothelial regulator)
- COMP (cartilage oligomeric matrix protein)
- EMILIN1 (elastin microfibril interfacer 1)
- EMILIN2 (elastin microfibril interfacer 2)
- F7GIC0
- FBLN2 (fibulin 2)
- FBN2 (fibrillin 2)
- IBSP (integrin binding sialoprotein)
- LAMA2 (laminin subunit alpha 2)
- LAMA3 (laminin subunit alpha 3)
- MEGF11 (multiple EGF like domains 11)
- MUC5B (mucin 5B, oligomeric mucus/gel-forming)
- OTOG (otogelin)
- THBS1 (thrombospondin 1)
- THBS2 (thrombospondin 2)
- THBS3 (thrombospondin 3)
- THBS4 (thrombospondin 4)
- VWF (von Willebrand factor)

Genes annotated directly: enables, IBA; IEA (4):
DPT FBN1 OTOGL TBCEL

Further genes annotated to more specific terms (25):
- COL10A1 (collagen type X alpha 1 chain)
- AMELY (amelogenin Y-linked)
- RUFY3 (RUN and FYVE domain containing 3)
- ZP2 (zona pellucida glycoprotein 2)
- SCARA3 (scavenger receptor class A member 3)
- COL15A1 (collagen type XV alpha 1 chain)
- COL8A1 (collagen type VIII alpha 1 chain)
- COL13A1 (collagen type XIII alpha 1 chain)
- ZP3 (zona pellucida glycoprotein 3)
- ZP4 (zona pellucida glycoprotein 4)
- COL18A1 (collagen type XVIII alpha 1 chain)
- COL19A1 (collagen type XIX alpha 1 chain)
- AMBN (ameloblastin)
- F6PXT8
- HAPLN4 (hyaluronan and proteoglycan link protein 4)
- ZP1 (zona pellucida glycoprotein 1)
- AMELX (amelogenin X-linked)
- COL9A1 (collagen type IX alpha 1 chain)
- COL8A2 (collagen type VIII alpha 2 chain)
- COL28A1 (collagen type XXVIII alpha 1 chain)
- LAMB2 (laminin subunit beta 2)
- COL9A3 (collagen type IX alpha 3 chain)
- A0A5F7ZST8
- COL22A1 (collagen type XXII alpha 1 chain)
- COL16A1 (collagen type XVI alpha 1 chain)
